Principal cells
Mus musculus, PanglaoDB

Organ: Kidney
Germ layer: Mesoderm

Canonical markers (19):
- Hsd11b2 (hydroxysteroid 11-beta dehydrogenase 2)
- Nr3c2 (nuclear receptor subfamily 3, group C, member 2)
- Stc1 (stanniocalcin 1)
- Klk1 (kallikrein 1)
- Scnn1g (sodium channel, nonvoltage-gated 1 gamma)
- Aqp2 (aquaporin 2)
- Avpr2 (arginine vasopressin receptor 2)
- Fzd1 (frizzled class receptor 1)
- Tspan1 (tetraspanin 1)
- Gata3 (GATA binding protein 3)
- Fxyd4 (FXYD domain-containing ion transport regulator 4)
- Ptges (prostaglandin E synthase)
- Aqp4 (aquaporin 4)
- Tmem45b (transmembrane protein 45b)
- Lgals3 (lectin, galactose binding, soluble 3)
- Scnn1b (sodium channel, nonvoltage-gated 1 beta)
- Hes1 (hes family bHLH transcription factor 1)
- Acer2 (alkaline ceramidase 2)
- Aqp3 (aquaporin 3)

Other markers (25):
Adgrg1, Apela, Cdh16, Cdo1, Celsr2, Cldn4, Fzd7, Gprc5b, Gstt1, Kcne1, Kcnj1, L1cam, Npnt, Pdzk1ip1, Peli2, Phactr1, Rnf186, Scnn1a, Slc2a9, Tacstd2, Tbck, Tmem178, Tmem229a, Trpv5, Tspan8
